No annotation - 18
Homo sapiens, Harmonizome dataset CM4AI U2OS Cell Map Protein Localization Assemblies

Set type: biological term
Association: protein-biological term associations from integrated AP-MS interactions and IF imaging
Measurement: association by data aggregation

Genes (7):
- MBNL1 (muscleblind like splicing regulator 1)
- GABPB1 (GA binding protein transcription factor subunit beta 1)
- WDHD1 (WD repeat and HMG-box DNA binding protein 1)
- SSBP2 (single stranded DNA binding protein 2)
- NEU3 (neuraminidase 3)
- LRRC20 (leucine rich repeat containing 20)
- TMSB4X (thymosin beta 4 X-linked)
